Organism: Homo sapiens
Source: ChEA3 tissue library, ovary
Content: genes co-expressed with the factor in samples of this tissue

Co-expressed genes (300):
CDC6, KPNB1, CCNA2, EXO1, PTPN11, PRPS1P2, AC069282.6, RNF145, METTL4, PPP6C, RP3-468K18.6, ELOCP19, DDX1, METAP2, ZNF602P, RP11-408P14.1, ERCC6L, MGAT2, POLE2, BAG2, SLC35G1, CCDC43, CBX1, CDCA2, TOR1B,
RP11-173M1.5, FCF1P2, NAE1, DIMT1, PPP2CA, FBXO5, ZNF367, PDSS1, METTL23, SSRP1, CCNB1, AL022067.1, SLC25A3, NUP54, SLC16A1, SRSF1, MTFR2, DHFR, TCP1, SAE1, CDV3, NETO2, CDC27, TAF5, CENPH,
AURKA, CCNE2, IPO7, ALX1, SKA2, ENOPH1, PFN4, CFL2, TARS1, MTRF1L, SCRN1, FUBP3, CTC-455F18.3, NDC80, ACSL3, ABCE1, RRM2, PI4K2B, ARHGAP11A, EIF2S2, RP13-685P2.7, CKAP5, SNX24, NPM1, NAP1L1,
RACGAP1, DLGAP5, UTP18, MGME1, METAP1, SUPT16H, H2AZ1, FEN1, SGPP1, SYNCRIP, LRP11, YES1, CDC25A, NCAPG, SMURF2P1, TLCD4-RWDD3, RAD17, ATP1B3, DENR, ZBTB2, CDR2, DCUN1D5, LTV1, EIF3J, OIP5,
SMG8, NEMP1, COPS3, RBAK-RBAKDN, NIPA2, FH, RAD23B, C9orf40, NUDT21, SETD9, KIF2C, B3GLCT, EIF5, NUDT13, GNPNAT1, RP11-110I1.5, FAR1, HNRNPA1, SPATA9, CHAC2, WDR5, RRAS2, DNAJC25-GNG10, PIGW, EXOSC9,
CCDC112, KPNA2, CCT2, RP11-173A8.2, FKTN, MCM10, PDE6D, SRSF2, PPP1CC, NOL11, PGBD1, SH3GL3, RP11-114F3.5, DUXAP8, PSME3, DSTNP1, SMIM13, SRP72, LRRC59, GRSF1, MTA2, AC087350.1, AFG3L2, HSF2, PDCD2,
TPX2, PSMC3IP, API5, RP4-800M22.1, FAM187A, ETF1, CTD-2010I16.1, ZNF222, RRP1B, DBF4, YARS2, MOCS2, AGPS, MELK, PLPBP, ZWINT, C2orf69, E2F7, CCT8, SHCBP1, HNRNPDL, CBFB, PRPS1, PAFAH1B1, RPA1,
LYARP1, ACAT2, TTK, RP11-15K19.2, SLC25A32, RANBP6, UBE2FP3, SUZ12, MRPS27, UTP15, IPO11, COQ2, RAN, ENTR1, CENPN, ELOVL2, PBK, SFXN1, DDIAS, RBL1, HMGN1, EEF1A1, DEPDC1, NAA50, DYNC1LI2,
LMNB1, SLC22A15, JPT1, TMEM203, MRFAP1, ADSL, EEF1E1P1, CTD-2313N18.7, KIF20A, C6orf120, DPM1, RHOBTB3, FBXO28, SRSF9, CYCSP10, RAB3GAP1, KIF11, CMTR2, MINPP1, CENPO, SMARCD1, EXOSC3, TCF24, DLC1, ADNP2,
USP10, CTNNAL1, DEPDC1B, AP000580.1, TBCE, HJURP, PCNA, WDCP, SNRNP48, STRADB, UBE2G1, GNL3LP1, LBR, XRCC6, FKBP3, RAD51, RPL23AP64, C5orf34, MCIDAS, TAF9, RP11-835E18.4, CDC7, RP11-27I1.4, GPATCH11, DNAJC25,
TYMS, ZFP91, RAVER2, NMT1, PSMD1, DESI2, GOLM1, GLMN, ELOVL4, RP11-454L9.2, TMPO, CETN4P, MCTS2, PABIR1, ADIPOR2, HNRNPD, ZFP69, SAAL1, KIF4A, GEMIN5, KHDRBS1, CPOX, GCSHP5, FERP1, KPNA1,
WDR76, AIMP1, SETP12, TMED7-TICAM2, TMED6, AC114776.1, HNRNPAB, RP4-657E11.10, RP11-242D8.2, GPRASP2, HSPD1, PSMD5, NSF, PRDX1, CDCA7, PARP2, RP11-673C5.1, YWHAH, ABHD17B, PSMD12, RPAP3, GUF1, RP5-1028K7.3, ASF1A, JPT2

Transcription factor: TIGD2 (tigger transposable element derived 2)
